# ABplapppaa

Organism: Caenorhabditis elegans
Source: WormBase anatomy annotations

embryonic cell

Genes expressed here (8):
- C50F7.5 (Basic proline-rich protein): WBPaper00040986
- egl-18 (Putative transcription factor egl-18): WBPaper00004833
- elt-6 (Transcription factor elt-6): WBPaper00040986; WBPaper00004833
- hcp-3 (Histone H3-like centromeric protein hcp-3): uncertain, WBPaper00005281
- hlh-14 (Helix-loop-helix protein 14): WBPaper00006354 | enriched, WBPaper00061340
- myrf-2 (Myelin regulatory factor homolog 2, N-terminal): WBPaper00040986
- nhr-49 (NR LBD domain-containing protein;Nuclear hormone receptor family member nhr-49): WBPaper00040986
- ten-1 (EGF-like domain-containing protein;Teneurin-1;Tox-GHH domain-containing protein): WBPaper00025239

Genes expressed here: enriched, WBPaper00061340 (298):
Y45G5AM.7, pcp-1, sre-27, F07C6.4, cav-1, his-24, sft-1, ZK930.6, klp-19, clec-12, cir-1, tub-2, spd-5, mzt-1, ZK1248.19, gfi-3, asp-4, W08A12.3, E01G4.5, tag-342, ZK1127.3, wrm-1, cdc-26, npp-16, suf-1,
T04F8.9, chmp-7, mom-5, T02G5.14, tsr-2, R12H7.4, C40A11.3, eor-1, pcmd-1, R13A5.11, lron-11, smu-2, C14E2.11, Y47H9C.8, ZK430.5, fbxb-100, JC8.4, T25E12.6, htz-1, prp-3, pab-2, T16A1.10, adt-1, prcc-1, F08C6.5,
Y37E11AL.3, alkb-8, F14D7.2, dma-1, F42E11.3, rsa-1, atgl-1, sto-1, Y47G6A.31, T04D1.2, pnk-4, R04E5.9, C03C10.2, bmk-1, csc-1, pnk-1, lin-28, fbxc-29, egl-44, F54E7.9, K01A6.5, pqn-59, fbxc-19, fbxb-98, T05A7.3,
swsn-9, mdt-17, F45C12.17, smu-1, F10C1.9, W04A8.1, phf-5, Y69A2AR.28, F57G12.1, rig-1, grl-7, tads-1, C36B1.14, met-1, sld-5, C40A11.4, Y17G9B.2, ztf-11, Y45G5AM.5, lem-2, sdz-14, Y95D11A.3, sgo-1, fbxb-37, hda-2,
cnd-1, fbxb-8, gem-4, Y18H1A.2, hil-3, enee-1, Y57A10C.11, cutl-25, R04A9.7, csa-1, hcp-4, fbxb-45, tcl-2, C09G4.4, T27A1.3, fbxl-2, adah-1, F15D3.9, smrn-1, pole-2, sws-1, srt-63, F29G9.1, hmg-1.2, W10D9.1,
kle-2, unc-3, F26F4.8, zyg-1, F22E5.20, F40G9.6, T01C3.11, sem-5, arrd-1, duxl-1, rfc-3, F48E3.6, EEED8.15, hmg-1.1, rad-50, dph-3, smg-3, C03C10.5, arl-5, C34F6.5, plk-1, ctf-18, hpl-2, pif-1, W09G3.1,
ugt-50, R166.3, fbxb-11, mix-1, bub-1, attf-4, lbp-1, snr-3, ceh-99, T27A1.2, fsn-1, sfxn-2, ced-12, sys-1, F36A2.3, chdp-1, mrps-11, Y71F9AL.7, mis-12, F49E2.5, sdz-5, fbxc-20, cdk-1, rae-1, him-1,
bath-38, ddr-2, W04A8.3, dys-1, hpo-31, wac-1.2, gogo-1, brd-1, C24H12.2, skr-19, K03H1.7, C07H6.9, dot-1.4, Y17G9B.11, F56A8.4, C34C12.2, Y43F8C.16, acly-2, fbxb-103, W04A8.4, F59E12.1, sas-5, snpc-3.4, F42G2.2, ccep-135,
kbp-2, fbxb-85, ceh-43, F53C3.11, C08F1.6, cyk-4, T02E9.5, Y54E5A.5, apn-1, F58D2.3, dgn-1, lin-11, clpf-1, ces-1, mnk-1, fbxb-13, hcp-6, C09F5.3, cdh-4, mom-4, rba-1, fbxb-7, pen-2, B0432.10, Y17G9B.8,
haf-6, gcna-1, Y71F9AL.6, vab-15, fbxb-88, Y27F2A.8, aat-8, fbxc-51, hmg-11, Y20C6A.4, tass-1, mdt-20, ulp-2, rnp-3, lbp-3, Y75B8A.18, epc-1, unc-75, knl-2, erh-2, Y106G6H.16, phf-10, ZK512.1, ugt-29, C08F1.10,
ndc-80, dph-1, hil-2, H06I04.5, smgl-2, chaf-1, F10E7.1, div-1, lem-3, C24H12.1, Y94H6A.3, lin-17, ify-1, B0432.8, flh-3, C04A11.2, C01G10.9, cdt-1, zip-4, his-32, cank-26, C43D7.8, damt-1, skr-20, homt-1,
wars-1, rei-1, T25D3.3, him-10, AH9.3, kbp-1, Y69H2.10, cec-5, F01F1.11, gmn-1, Y54G11A.2, ceh-20, Y37E3.30, W08E3.4, ncbp-2, fbxb-65, ttc-5, rsa-2, frm-2, zag-1, ver-3, M01D1.12, F26F4.6

Identifier: WBbt:0005935
Parent terms: is a embryonic cell
